MP_DISPROPORTIONATE_DWARF
Mus musculus, MSigDB 2026.2.Mm, Mammalian Phenotype Ontology

abnormally undersized with disproportionate body parts; usually with more significant shortening of the limbs in proportion to the trunk size

Exact source: MP:0002427

Members (49):
Acan, Adamtsl2, Bag3, Bpnt2, Chst11, Col10a1, Col2a1, Comp, Ddr2, Eed, Ercc2, Evc2, Fgfr3, Gdf5, Ggt1, Gh, Gnpat, Gusb, Hapln1, Hhat, Hspg2, Igf1, Igf2bp1, Ihh, Matn3,
Meg3, Mia3, Mmp14, Ncoa3, Nppc, Npr2, P3h1, Papss2, Pex7, Phex, Pkd1, Plcb1, Poc1a, Prkg2, Pthlh, Runx2, Slc6a3, Smpd3, Spred2, Tg, Tpo, Trps1, Twsg1, Xylt1
